Structure: adult fruitless aSP-m neuron
Species: Drosophila melanogaster
Database: Alliance of Genome Resources curated wild-type expression
Description: Adult fruitless neuron that develops from neuroblast SLPa&l1 (Ito et al., 2013; Yu et al., 2013). There are approximately 6 of these cells per hemisphere (Cachero et al., 2010).
Identifier: FBbt:00110473
Synonyms: aSP-m neuron; fru-aSP-m
Parent terms: is a fruitless expressing neuron; is a adult SLPa&l1 lineage neuron

Genes expressed here (1):
- fru (fruitless): (adult stage, in situ reporter) PMID:20832311
